Phenotype: decreased total RNA level during vegetative growth
Species: Schizosaccharomyces pombe
Database: PomBase single-locus phenotype annotations
Description: A cell phenotype observed in the vegetative growth phase of the life cycle in which the total amount of RNA measured in a cell is lower than normal.
Identifier: FYPO:0006848
Synonyms: decreased total RNA content during vegetative growth; reduced total RNA level during vegetative growth
Parent terms: is a decreased RNA level during vegetative growth

Genes whose perturbation gives this phenotype (3):
- pof8 (LARP7 family RNA-binding protein Pof8/Lar7): pof8delta (deletion, quantitative PCR) PMID:35277511
- bmc1 (Bin3 family regulator): bmc1delta (deletion, quantitative PCR) PMID:35277511
- wee1 (protein kinase Wee1): wee1-50 (amino_acid_mutation, Not assayed or wild type, Substance quantification) PMID:1165770
